# SP5 (Sp5 transcription factor) (part 5 of 8)

Organism: Homo sapiens
Source: GTRD 20.06
Method: at least one ChIP-seq meta-cluster of the factor in the promoter, -1000 to +100 bp from the transcription start site

Bound genes, continued:
LIMK2, LIMS1, LIMS2, LIN28A, LIN28B, LIN37, LIN52, LIN54, LIN7B, LIN7C, LIN9, LINC-PINT, LINC00028, LINC00051, LINC00112, LINC00163, LINC00174, LINC00216, LINC00240, LINC00242, LINC00272, LINC00302, LINC00307, LINC00324, LINC00327,
LINC00339, LINC00364, LINC00376, LINC00382, LINC00385, LINC00457, LINC00466, LINC00467, LINC00471, LINC00472, LINC00473, LINC00479, LINC00484, LINC00485, LINC00491, LINC00513, LINC00520, LINC00539, LINC00550, LINC00574, LINC00581, LINC00601, LINC00602, LINC00605, LINC00606,
LINC00620, LINC00629, LINC00632, LINC00662, LINC00668, LINC00680, LINC00682, LINC00687, LINC00707, LINC00837, LINC00850, LINC00856, LINC00857, LINC00862, LINC00863, LINC00869, LINC00870, LINC00877, LINC00881, LINC00886, LINC00896, LINC00904, LINC00906, LINC00907, LINC00908,
LINC00910, LINC00917, LINC00919, LINC00921, LINC00933, LINC00937, LINC00939, LINC00941, LINC00942, LINC00945, LINC00954, LINC00957, LINC00964, LINC00970, LINC00973, LINC01003, LINC01010, LINC01011, LINC01012, LINC01013, LINC01044, LINC01082, LINC01089, LINC01097, LINC01101,
LINC01115, LINC01116, LINC01117, LINC01124, LINC01126, LINC01128, LINC01134, LINC01140, LINC01143, LINC01144, LINC01152, LINC01162, LINC01168, LINC01198, LINC01205, LINC01206, LINC01210, LINC01227, LINC01243, LINC01260, LINC01270, LINC01271, LINC01273, LINC01275, LINC01276,
LINC01291, LINC01293, LINC01300, LINC01305, LINC01307, LINC01315, LINC01336, LINC01342, LINC01343, LINC01353, LINC01356, LINC01359, LINC01376, LINC01391, LINC01399, LINC01409, LINC01410, LINC01413, LINC01414, LINC01426, LINC01431, LINC01451, LINC01460, LINC01465, LINC01477,
LINC01484, LINC01485, LINC01503, LINC01504, LINC01508, LINC01511, LINC01513, LINC01514, LINC01524, LINC01547, LINC01549, LINC01551, LINC01558, LINC01565, LINC01569, LINC01572, LINC01574, LINC01586, LINC01600, LINC01605, LINC01607, LINC01611, LINC01623, LINC01625, LINC01629,
LINC01635, LINC01638, LINC01641, LINC01656, LINC01664, LINC01686, LINC01697, LINC01703, LINC01711, LINC01730, LINC01732, LINC01748, LINC01750, LINC01767, LINC01770, LINC01775, LINC01778, LINC01779, LINC01806, LINC01816, LINC01819, LINC01820, LINC01823, LINC01824, LINC01833,
LINC01843, LINC01844, LINC01891, LINC01902, LINC01909, LINC01919, LINC01933, LINC01962, LINC01968, LINC01969, LINC01970, LINC01972, LINC01973, LINC01978, LINC01988, LINC01990, LINC01993, LINC02008, LINC02014, LINC02015, LINC02018, LINC02026, LINC02028, LINC02029, LINC02052,
LINC02054, LINC02056, LINC02068, LINC02069, LINC02076, LINC02112, LINC02135, LINC02139, LINC02153, LINC02166, LINC02169, LINC02175, LINC02179, LINC02191, LINC02192, LINC02210, LINC02210-CRHR1, LINC02212, LINC02217, LINC02219, LINC02226, LINC02230, LINC02245, LINC02249, LINC02250,
LINC02256, LINC02259, LINC02263, LINC02266, LINC02273, LINC02275, LINC02276, LINC02280, LINC02288, LINC02289, LINC02304, LINC02318, LINC02321, LINC02323, LINC02348, LINC02351, LINC02352, LINC02356, LINC02361, LINC02363, LINC02395, LINC02396, LINC02410, LINC02423, LINC02453,
LINC02454, LINC02475, LINC02481, LINC02482, LINC02487, LINC02506, LINC02525, LINC02526, LINC02540, LINC02545, LINC02547, LINC02550, LINC02552, LINC02560, LINC02569, LINC02572, LINC02590, LINC02593, LINC02594, LINC02609, LINC02610, LINC02611, LINC02614, LINC02615, LINC02620,
LINC02623, LINC02633, LINC02643, LINC02681, LINC02691, LINC02693, LINC02709, LINC02722, LINC02724, LINC02727, LINC02729, LINC02731, LINC02739, LINC02743, LINC02747, LINC02749, LINC02754, LINC02762, LINC02774, LINC02777, LINC02809, LINC02823, LINC02837, LINC02846, LINC02851,
LINC02870, LINC02880, LINC02891, LINC02897, LINC02901, LINC02912, LINC02945, LINC02950, LINC02955, LINC02958, LINC02961, LINC02971, LINC02980, LINC02981, LINC02983, LINC02985, LINC02987, LINC02991, LINC03007, LINC03008, LINC03009, LINC03013, LINC03015, LINC03016, LINC03025,
LINC03034, LINC03036, LINC03057, LINC03064, LINC03065, LINC03066, LINC03098, LINC03099, LINC03100, LINC03123, LINC03143, LINC03146, LINC03234, LINC03235, LINGO1, LINGO1-AS1, LINGO1-AS2, LINS1, LIPA, LIPC, LIPE, LIPG, LIPH, LIPT1, LIPT2,
LIPT2-AS1, LITAF, LITAFD, LITATS1, LIX1, LIX1L, LIX1L-AS1, LKAAEAR1, LL22NC01-81G9.3, LLGL1, LLGL2, LLPH, LLPH-DT, LMAN1, LMAN1L, LMAN2, LMAN2L, LMBR1, LMBR1L, LMBRD1, LMBRD2, LMCD1, LMF1, LMF2, LMLN,
LMNA, LMNB1, LMNB1-DT, LMNB2, LMNTD1, LMNTD2, LMNTD2-AS1, LMO1, LMO2, LMO3, LMO4, LMO7, LMO7-AS1, LMTK1, LMTK2, LMTK3, LMX1B-DT, LNC-LBCS, LNCATV, LNCBRM, LNCMB1, LNCMB2, LNCOC1, LNP1, LNPEP,
LNPK, LNX1, LNX1-AS2, LNX2, LOC100128052, LOC100128093, LOC100128362, LOC100128770, LOC100128993, LOC100129434, LOC100130018, LOC100130357, LOC100130612, LOC100131496, LOC100132857, LOC100133029, LOC100287243, LOC100287808, LOC100288123, LOC100288637, LOC100289230, LOC100289470, LOC100419046, LOC100419318, LOC100419692,
LOC100419713, LOC100420008, LOC100420423, LOC100420531, LOC100420775, LOC100420930, LOC100421116, LOC100421246, LOC100421387, LOC100421646, LOC100421658, LOC100421782, LOC100422418, LOC100422493, LOC100422548, LOC100505942, LOC100506235, LOC100506405, LOC100506929, LOC100506937, LOC100507053, LOC100507250, LOC100507384, LOC100652758, LOC100652967,
LOC100887072, LOC100996437, LOC100996660, LOC101060067, LOC101926907, LOC101926948, LOC101926964, LOC101927143, LOC101927164, LOC101927344, LOC101927572, LOC101927608, LOC101927609, LOC101927661, LOC101927687, LOC101927702, LOC101927708, LOC101927822, LOC101927993, LOC101928053, LOC101928450, LOC101928525, LOC101928565, LOC101928733, LOC101928796,
LOC101928844, LOC101928881, LOC101928894, LOC101928965, LOC101929021, LOC101929073, LOC101929130, LOC101929227, LOC101929269, LOC101929270, LOC101929305, LOC101929408, LOC101929538, LOC101929566, LOC101929609, LOC101929718, LOC101929756, LOC102546299, LOC102723305, LOC102723324, LOC102723566, LOC102723670, LOC102723944, LOC102723971, LOC102724023,
LOC102724087, LOC102724135, LOC102724159, LOC102724594, LOC103344931, LOC105274304, LOC105369147, LOC105369167, LOC105369306, LOC105369728, LOC105369885, LOC105369908, LOC105369911, LOC105370024, LOC105370047, LOC105370103, LOC105370185, LOC105370460, LOC105370489, LOC105370532, LOC105370645, LOC105370670, LOC105370792, LOC105370829, LOC105370921,
LOC105370941, LOC105370969, LOC105371022, LOC105371046, LOC105371062, LOC105371083, LOC105371129, LOC105371735, LOC105371762, LOC105371773, LOC105371824, LOC105371899, LOC105372040, LOC105372069, LOC105372165, LOC105372295, LOC105372430, LOC105372435, LOC105372441, LOC105372480, LOC105372705, LOC105372710, LOC105372969, LOC105372988, LOC105373346,
LOC105373418, LOC105373440, LOC105373888, LOC105373974, LOC105374042, LOC105374088, LOC105374328, LOC105374428, LOC105374524, LOC105374629, LOC105374780, LOC105374796, LOC105374971, LOC105374974, LOC105375070, LOC105375614, LOC105375888, LOC105375924, LOC105376034, LOC105376060, LOC105376805, LOC105376892, LOC105376944, LOC105377134, LOC105377261,
LOC105377329, LOC105377489, LOC105378482, LOC105379030, LOC105379327, LOC107984010, LOC107984643, LOC107984851, LOC107984918, LOC107984948, LOC107985020, LOC107985028, LOC107985122, LOC107985876, LOC107986277, LOC107986281, LOC107986400, LOC107986453, LOC107987282, LOC115308161, LOC119746555, LOC122455340, LOC122526780, LOC124900179, LOC124900193,
LOC124900217, LOC124900239, LOC124900268, LOC124900270, LOC124900275, LOC124900284, LOC124900293, LOC124900322, LOC124900324, LOC124900339, LOC124900353, LOC124900372, LOC124900375, LOC124900398, LOC124900399, LOC124900414, LOC124900430, LOC124900431, LOC124900455, LOC124900476, LOC124900540, LOC124900558, LOC124900891, LOC124900916, LOC124901355,
LOC124901405, LOC124901582, LOC124901861, LOC124902013, LOC124902108, LOC124902280, LOC124902453, LOC124902537, LOC124902694, LOC124902709, LOC124902727, LOC124902752, LOC124902769, LOC124902860, LOC124902904, LOC124902923, LOC124903031, LOC124903372, LOC124903387, LOC124903398, LOC124903523, LOC124903567, LOC124903574, LOC124903629, LOC124903667,
LOC124903670, LOC124903750, LOC124903770, LOC124903852, LOC124903916, LOC124903931, LOC124904039, LOC124904048, LOC124904072, LOC124904411, LOC124904434, LOC124904522, LOC124904535, LOC124904542, LOC124904544, LOC124904553, LOC124904613, LOC124904634, LOC124904642, LOC124904695, LOC124904769, LOC124904795, LOC124904806, LOC124904890, LOC124904917,
LOC124905068, LOC124905069, LOC124905092, LOC124905119, LOC124905134, LOC124905176, LOC124906347, LOC124906712, LOC124906892, LOC124907725, LOC124907890, LOC127814295, LOC128071543, LOC283038, LOC284788, LOC285638, LOC388248, LOC388282, LOC400622, LOC613206, LOC642361, LOC646665, LOC729732, LOC730098, LOC730668,
LOC791091, LOH12CR2, LONP1, LONP2, LONRF1, LONRF3, LOX, LOXHD1, LOXL1, LOXL1-AS1, LOXL2, LOXL2-AS1, LOXL3, LPAR1, LPAR2, LPAR3, LPAR5, LPAR6, LPCAT1, LPCAT2, LPCAT3, LPCAT4, LPGAT1, LPGAT1-AS1, LPIN1,
LPIN2, LPIN3, LPO, LPP, LPP-AS2, LPXN, LRAT, LRATD1, LRATD2, LRBA, LRCH1, LRCH2, LRCH3, LRCH4, LRFN1, LRFN2, LRFN3, LRFN4, LRFN5, LRG1, LRIF1, LRIG1, LRIG2, LRIG2-DT, LRIG3,
LRIG3-DT, LRMDA, LRP1, LRP10, LRP11, LRP12, LRP2, LRP2BP, LRP3, LRP4, LRP4-AS1, LRP5, LRP5L, LRP6, LRP8, LRPAP1, LRPPRC, LRR1, LRRC1, LRRC10B, LRRC14, LRRC15, LRRC19, LRRC2, LRRC20,
LRRC23, LRRC24, LRRC27, LRRC28, LRRC3, LRRC3-DT, LRRC32, LRRC32-AS1, LRRC34, LRRC36, LRRC37A17P, LRRC37A3, LRRC37A5P, LRRC37A6P, LRRC37B, LRRC38, LRRC4, LRRC41, LRRC42, LRRC43, LRRC45, LRRC46, LRRC47, LRRC49, LRRC4B,
LRRC4C, LRRC51, LRRC56, LRRC57, LRRC58, LRRC59, LRRC63, LRRC7, LRRC71, LRRC74A, LRRC74B, LRRC75A, LRRC75B, LRRC78P, LRRC8A, LRRC8B, LRRC8C, LRRC8C-DT, LRRC8D, LRRC8E, LRRC9, LRRCC1, LRRD1, LRRFIP1, LRRFIP2,
LRRIQ3, LRRK1, LRRK2, LRRN1, LRRN2, LRRN4, LRRTM4, LRSAM1, LRTM2, LRWD1, LSG1, LSM1, LSM10, LSM11, LSM12, LSM14A, LSM14B, LSM2, LSM4, LSM5, LSM6, LSP1, LSP1P4, LSR, LSS,
LST1, LTA4H, LTAP1, LTB, LTB4R, LTB4R2, LTBP1, LTBP2, LTBP3, LTBP4, LTBR, LTF, LTK, LTN1, LTO1, LTV1, LUC7L, LUC7L2, LUC7L3, LUCAT1, LURAP1, LURAP1L, LUZP1, LUZP2, LXN,
LY6E, LY6G5B, LY6G5C, LY6G6C, LY6G6D, LY6L, LY6S-AS1, LY75, LY75-CD302, LYAR, LYL1, LYN, LYNX1, LYPD1, LYPD4, LYPD5, LYPD6, LYPD6B, LYPLA1, LYPLA2, LYPLAL1, LYPLAL1-DT, LYRM1, LYRM2, LYRM4,
LYRM7, LYRM9, LYSET, LYSMD1, LYSMD2, LYSMD3, LYSMD4, LYST, LYZ, LYZL4, LZIC, LZTFL1, LZTR1, LZTS2, LZTS3, M6PR, MAB21L3, MAB21L4, MACC1, MACF1, MACIR, MACO1, MACROD1, MACROD2, MACROH2A1,
MACROH2A2, MAD1L1, MAD2L1, MAD2L1BP, MAD2L2, MADCAM1, MADD, MAEA, MAEL, MAF, MAF1, MAFA, MAFB, MAFF, MAFG, MAFK, MAFTRR, MAG, MAGEB1, MAGEB18, MAGEC1, MAGEC2, MAGED1, MAGED2, MAGEF1,
MAGEH1, MAGI1, MAGI1-IT1, MAGI2, MAGI2-AS3, MAGI3, MAGIX, MAGOH, MAGOH-DT, MAGOHB, MAHAC, MAIP1, MAK, MAK16, MAL2, MALAT1, MALSU1, MALT1, MALT1-AS1, MAMDC4, MAML1, MAML2, MAML3, MAMLD1, MAMSTR,
MAN1A1, MAN1A2, MAN1B1, MAN1B1-DT, MAN1C1, MAN2A2, MAN2B1, MAN2B2, MAN2C1, MANBA, MANBAL, MANEA, MANEA-DT, MANEAL, MANF, MANSC1, MAOA, MAOB, MAP1A, MAP1B, MAP1LC3A, MAP1LC3B, MAP1LC3B2, MAP1LC3C, MAP1S,
MAP2, MAP2K1, MAP2K2, MAP2K3, MAP2K4, MAP2K5, MAP2K5-DT, MAP2K7, MAP3K1, MAP3K10, MAP3K11, MAP3K12, MAP3K13, MAP3K14, MAP3K15, MAP3K2, MAP3K2-DT, MAP3K20-AS1, MAP3K21, MAP3K3, MAP3K4, MAP3K6, MAP3K7, MAP3K7CL, MAP3K8,
MAP3K9, MAP3K9-DT, MAP4, MAP4K1, MAP4K1-AS1, MAP4K2, MAP4K3, MAP4K3-DT, MAP4K4, MAP4K5, MAP6D1, MAP7, MAP7-AS1, MAP7D1, MAP9, MAPDA, MAPK1, MAPK10, MAPK11, MAPK12, MAPK13, MAPK14, MAPK15, MAPK1IP1L, MAPK3,
MAPK4, MAPK6, MAPK6-DT, MAPK7, MAPK8, MAPK8IP1, MAPK8IP2, MAPK8IP3, MAPK9, MAPK9-DT, MAPKAP1, MAPKAPK3, MAPKAPK5, MAPKAPK5-AS1, MAPKBP1, MAPRE1, MAPRE2, MAPRE3, MAPT, MARCHF1, MARCHF10, MARCHF10-DT, MARCHF2, MARCHF3, MARCHF4,
MARCHF5, MARCHF6, MARCHF6-DT, MARCHF7, MARCHF8, MARCHF9, MARCKS, MARF1, MARK1, MARK2, MARK2P19, MARK2P5, MARK3, MARK4, MARS1, MARS2, MARVELD1, MARVELD2, MARVELD3, MASP1, MASP2, MAST1, MAST2, MAST3, MAST4,
MASTL, MAT1A, MAT2A, MAT2B, MATCAP1, MATCAP2, MATK, MATN1, MATN1-AS1, MATN2, MATN3, MATN4, MATR3, MAU2, MAVS, MAX, MAZ, MB, MB21D2, MBD1, MBD2, MBD3, MBD3L1, MBD4, MBD5,
MBD6, MBIP, MBL2, MBLAC1, MBLAC2, MBNL1, MBNL1-AS1, MBNL3, MBOAT1, MBOAT2, MBOAT7, MBP, MBTD1, MBTPS1, MC5R, MCAM, MCAT, MCC, MCCC1, MCCC2, MCEE, MCEMP1, MCF2L, MCF2L2, MCFD2,
MCL1, MCM10, MCM2, MCM3, MCM3AP, MCM3AP-AS1, MCM4, MCM5, MCM6, MCM7, MCM8, MCM8-AS1, MCM9, MCMBP, MCMDC2, MCOLN1, MCOLN2, MCOLN3, MCPH1, MCPH1-DT, MCRIP1, MCRIP2, MCRS1, MCTP1, MCTP2,
MCTS1, MCU, MCUB, MCUR1, MDC1, MDFIC, MDGA1, MDH1, MDH1B, MDH2, MDK, MDM2, MDM4, MDN1, MDP1, MDS2, ME1, ME2, ME3, MEA1, MEAF6, MEAK7, MECOM, MECP2, MECR,
MED1, MED10, MED12, MED12L, MED13, MED13L, MED14, MED15, MED15P9, MED16, MED17, MED20, MED21, MED22, MED23, MED24, MED25, MED26, MED28, MED28-DT, MED29, MED30, MED31, MED4, MED6,
MED7, MED8, MED9, MEDAG, MEF2A, MEF2C, MEF2C-AS1, MEF2C-AS2, MEF2D, MEG3, MEGF10, MEGF11, MEGF6, MEGF8, MEGF9, MEI1, MEIOB, MEIS1, MEIS1-AS2, MEIS2, MEIS3, MELK, MELTF, MELTF-AS1, MEMO1,
MEMO1P4, MEN1, MEOX1, MEP1B, MEPCE, MERTK, MESD, MESP1, MESP2, MEST, MET, METAP1, METAP1D, METAP2, Metazoa_SRP, METRN, METRNL, METTL1, METTL13, METTL14-DT, METTL15, METTL16, METTL17, METTL18, METTL21A,
METTL22, METTL23, METTL24, METTL25, METTL25B, METTL26, METTL27, METTL2A, METTL2B, METTL3, METTL4, METTL5, METTL6, METTL8, METTL9, MEX3A, MEX3B, MEX3C, MEX3D, MFAP2, MFAP3, MFAP4, MFF, MFF-DT, MFGE8,
MFN1, MFN2, MFNG, MFSD1, MFSD11, MFSD12, MFSD2A, MFSD2B, MFSD6, MFSD8, MGA, MGAM2, MGAT1, MGAT2, MGAT3, MGAT4A, MGAT4B, MGAT4C, MGAT5, MGAT5B, MGC16275, MGLL, MGME1, MGRN1, MGST1,
MGST2, MGST3, MHENCR, MIA2, MIA3, MIAT, MIATNB, MIB1, MIB2, MICA, MICA-AS1, MICAL1, MICAL2, MICAL3, MICALL1, MICALL2, MICB, MICOS10-DT, MICOS13, MICU1, MICU2, MICU3, MID1, MID1IP1, MID2,
MIDEAS, MIDEAS-AS1, MIDN, MIEF1, MIEF2, MIEN1, MIER1, MIER2, MIER3, MIF, MIF4GD, MIF4GD-DT, MIGA1, MIGA2, MIIP, MILIP, MIMS1, MIMS2, MINCR, MINDY1, MINDY2, MINDY2-DT, MINDY3, MINDY4, MINK1,
MINPP1, MIOS, MIOX, MIPEP, MIPEPP3, MIPOL1, MIR100HG, MIR1180, MIR1208, MIR1224, MIR1237, MIR1249, MIR1250, MIR1258, MIR126, MIR1273C, MIR1284, MIR1293, MIR1296, MIR1302-3, MIR1302-8, MIR130AHG, MIR132, MIR135A1, MIR137HG,
MIR142HG, MIR145, MIR146B, MIR1470, MIR148A, MIR149, MIR153-1, MIR1538, MIR155HG, MIR17HG, MIR181A2HG, MIR184, MIR191, MIR1915, MIR1915HG, MIR193A, MIR193BHG, MIR194-2HG, MIR196A2, MIR1976, MIR199B, MIR200B, MIR202HG, MIR204, MIR2052HG,
MIR205HG, MIR210, MIR210HG, MIR2113, MIR2113HG, MIR212, MIR219A2HG, MIR22HG, MIR23A, MIR27A, MIR300, MIR3120, MIR3124, MIR3131, MIR3143, MIR3146, MIR3150A, MIR3150BHG, MIR3153, MIR3154, MIR3159, MIR3161, MIR3165, MIR3178, MIR3180-4,
MIR3180-5, MIR3181, MIR3188, MIR3189, MIR3190, MIR3193, MIR3195, MIR3196, MIR3197, MIR3199-2, MIR31HG, MIR320A, MIR326, MIR33A, MIR34AHG, MIR3613, MIR3622B, MIR3646, MIR3649, MIR3659, MIR3659HG, MIR3663, MIR3665, MIR3667HG, MIR3675,
MIR3678, MIR370, MIR375, MIR378A, MIR378D1, MIR378D2HG, MIR378H, MIR3907, MIR3912, MIR3913-1, MIR3928, MIR3929, MIR3936HG, MIR3943, MIR3944, MIR3972, MIR3973, MIR3977, MIR425, MIR4254, MIR4258, MIR4259, MIR4265, MIR4277, MIR4285,
MIR429, MIR4291, MIR4309, MIR4310, MIR4311, MIR4314, MIR4317, MIR4322, MIR4323, MIR4420, MIR4425, MIR4429, MIR4432HG, MIR4437, MIR4443, MIR4448, MIR4449, MIR4453HG, MIR4458HG, MIR4462, MIR4470, MIR4479, MIR448, MIR4487, MIR4488,
MIR449C, MIR4500HG, MIR4505, MIR4512, MIR4513, MIR4515, MIR4520-2, MIR4522, MIR4525, MIR4530, MIR4536-1, MIR4537, MIR4540, MIR4634, MIR4638, MIR4641, MIR4645, MIR4664, MIR4665, MIR4672, MIR4673, MIR4674, MIR4676, MIR4681, MIR4686,
MIR4701, MIR4710, MIR4715, MIR4716, MIR4726, MIR4727, MIR4729, MIR4733, MIR4733HG, MIR4734, MIR4757, MIR4777, MIR4783, MIR4787, MIR4802, MIR488, MIR4999, MIR5002, MIR5087, MIR5093, MIR5100, MIR5188, MIR5189, MIR518B, MIR5192,
MIR5197, MIR544B, MIR548AL, MIR548AO, MIR548AW, MIR548BA, MIR548H1, MIR548H2, MIR548J, MIR549A, MIR550B1, MIR557, MIR5583-1, MIR5587, MIR5588, MIR5589, MIR5684, MIR5695, MIR5696, MIR5707, MIR5708, MIR574, MIR584, MIR587, MIR593,
MIR600HG, MIR6068, MIR6071, MIR608, MIR6080, MIR6081, MIR6089, MIR6090, MIR6124, MIR6126, MIR6127, MIR615, MIR625, MIR629, MIR638, MIR6509, MIR662, MIR665, MIR6719, MIR6729, MIR6737, MIR6740, MIR6752, MIR6763, MIR6767,
MIR6769A, MIR6771, MIR6775, MIR6776, MIR6779, MIR6780B, MIR6781, MIR6783, MIR6784, MIR6790, MIR6792, MIR6794, MIR6799, MIR6804, MIR6815, MIR6821, MIR6823, MIR6825, MIR6829, MIR6835, MIR6853, MIR6858, MIR6893, MIR7-3, MIR7-3HG,
MIR708, MIR7152, MIR7155, MIR7157, MIR760, MIR762, MIR762HG, MIR766, MIR770, MIR7845, MIR7973-1, MIR7974, MIR7975, MIR8052, MIR8059, MIR8080, MIR8083, MIR885, MIR9-1HG, MIR9-3HG, MIR924HG, MIR933, MIR95, MIR99AHG, MIRLET7D,
MIRLET7I, MIRLET7IHG, MIS12, MIS18A, MIS18BP1, MISFA, MISO1, MISP, MISP3, MITD1, MITF, MIX23, MIXL1, MKI67, MKKS, MKLN1, MKLN1-AS, MKNK1, MKNK2, MKRN1, MKRN2, MKRN7P, MKS1, MLC1, MLEC,
MLF1, MLF1-DT, MLF2, MLH1, MLKL, MLLT1, MLLT10, MLLT3, MLLT6, MLNR, MLPH, MLST8, MLX, MLXIP, MLXIPL, MLYCD, MMAB, MMACHC, MMADHC, MMD, MME, MMEL1, MMGT1, MMP11, MMP15,
MMP16, MMP17, MMP2, MMP24, MMP24OS, MMP25, MMP28, MMP9, MMRN2, MMS19, MMS22L, MMUT, MN1, MNAT1, MND1, MNMIP1, MNT, MNX1, MOAP1, MOB1A, MOB1B, MOB3A, MOB3B, MOB3C, MOB4,
MOCOS, MOCS1, MOCS2, MOCS2-DT, MOCS3, MOGAT1, MOGAT3, MOGS, MOK, MON1A, MON1B, MON2, MORC2, MORC3, MORC4, MORF4L1, MORF4L2, MORN1, MORN3, MORN4, MORN5, MOSMO, MOSPD1, MOSPD2, MOSPD3,
MOV10, MOV10L1, MOXD1, MPC1, MPC2, MPDZ, MPG, MPHOSPH10, MPHOSPH10P1, MPHOSPH6, MPHOSPH8, MPHOSPH9, MPI, MPLKIP, MPND, MPO, MPP1, MPP2, MPP3, MPP4, MPP7, MPPE1, MPRIP, MPST, MPV17,
MPV17L, MPV17L2, MPZ, MPZL1, MPZL2, MR1, MRAP, MRAS, MRC2, MRE11, MREG, MRFAP1L1, MRFAP1L2, MRGBP, MRGPRF, MRGPRG, MRGPRX1, MRI1, MRLN, MRM1, MRM2, MRM3, MRNIP, MRNIP-DT, MROH1,
MROH2A, MROH3P, MROH5, MROH6, MROH7, MROH7-TTC4, MROH8, MRPL1, MRPL10, MRPL11, MRPL12, MRPL13, MRPL14, MRPL15, MRPL16, MRPL17, MRPL18, MRPL19, MRPL2, MRPL20, MRPL20-AS1, MRPL21, MRPL24, MRPL27, MRPL28,
MRPL30, MRPL32, MRPL34, MRPL35, MRPL36, MRPL37, MRPL38, MRPL39, MRPL4, MRPL40, MRPL41, MRPL43, MRPL44, MRPL45, MRPL46, MRPL48, MRPL49, MRPL50, MRPL51, MRPL52, MRPL53, MRPL55, MRPL57, MRPL58, MRPL9,
MRPS10, MRPS14, MRPS15, MRPS16, MRPS17, MRPS18A, MRPS18B, MRPS18C, MRPS2, MRPS23, MRPS24, MRPS25, MRPS26, MRPS27, MRPS28, MRPS30, MRPS30-DT, MRPS31, MRPS31P5, MRPS33, MRPS34, MRPS35, MRPS5, MRPS6, MRPS7,
MRPS9, MRPS9-AS1, MRPS9-AS2, MRRF, MRS2, MRTFA, MRTFB, MRTO4, MS4A15, MS4A18, MS4A6A, MSANTD2, MSANTD2-AS1, MSANTD3, MSC, MSC-AS1, MSH2, MSH3, MSH5, MSH5-SAPCD1, MSH6, MSI1, MSI2, MSI2-AS1, MSL1,
MSL2, MSL3, MSL3P1, MSLNL, MSMO1, MSR1, MSRA, MSRB1, MSRB2, MST1, MST1L, MST1R, MSTO1, MSX1, MT-ATP6, MT-CO1, MT-CO2, MT-CO3, MT-CYB, MT-ND1, MT-ND3, MT-ND4, MT-ND4L, MT-ND5, MT-ND6,
MT-TD, MT-TG, MT-TH, MT-TL1, MT-TL2, MT-TQ, MT-TR, MT-TS2, MT-TW, MT1A, MT1E, MT1F, MT1G, MT1X, MT2A, MT4, MTA1, MTA2, MTA3, MTAP, MTARC1, MTARC2, MTCH1, MTCH2, MTCL1,
MTCL2, MTCL3, MTCO1P27, MTCO2P27, MTCO3P47, MTCP1, MTCYBP14, MTCYBP45, MTCYBP6, MTDH, MTERF1, MTERF2, MTERF3, MTERF4, MTF1, MTF2, MTFMT, MTFP1, MTFR1, MTFR1L, MTFR2, MTG1, MTG2, MTHFD1, MTHFD1L,
MTHFD2, MTHFD2L, MTHFR, MTHFS, MTHFSD, MTIF2, MTIF3, MTM1, MTMR10, MTMR11, MTMR12, MTMR14, MTMR2, MTMR3, MTMR4, MTMR6, MTMR7, MTMR9, MTMR9LP, MTNAP1, MTND1P34, MTND1P6, MTND2P11, MTND4LP9, MTND4P28,
MTND5P30, MTOR, MTPAP, MTPN, MTR, MTRES1, MTREX, MTRF1, MTRF1L, MTRFR, MTRR, MTSS1, MTSS2, MTTP, MTUS1, MTUS1-DT, MTUS2, MTX1, MTX2, MTX3, MUC1, MUC12-AS1, MUC22, MUC3A, MUC5B,
MUC6, MUL1, MUS81, MUSTN1, MVB12A, MVB12B, MVD, MVK, MVP, MX1, MX2, MXD1, MXD3, MXD4, MXI1, MXRA7, MXRA8, MYADM, MYADML, MYB, MYBBP1A, MYBL1, MYBL2, MYBPC1, MYBPC2,
MYBPHL, MYC, MYCBP, MYCBP2, MYCBP2-AS1, MYCL, MYCN, MYCNOS, MYD88, MYDGF, MYEF2, MYEOV, MYG1, MYH10, MYH11, MYH14, MYH3, MYH7, MYH7B, MYH9, MYH9-DT, MYL10, MYL11, MYL12-AS1, MYL12A,
MYL12B, MYL3, MYL5, MYL6, MYL6B, MYL6B-AS1, MYL7, MYL9, MYLIP, MYLK, MYLK2, MYMK, MYMX, MYNN, MYO10, MYO15A, MYO15B, MYO16, MYO18A, MYO18B, MYO19, MYO1B, MYO1B-AS1, MYO1C, MYO1D,
MYO1E, MYO1F, MYO3B, MYO3B-AS1, MYO5B, MYO5C, MYO7A, MYO7B, MYO9A, MYO9B, MYOF, MYOM2, MYOM3, MYORG, MYOZ3, MYPN, MYPOP, MYRF, MYRF-AS1, MYRFL, MYRIP, MYSM1, MYT1L, MYZAP, MZF1,
MZT1, MZT2A, MZT2B, N4BP1, N4BP2, N4BP2L1, NAA10, NAA15, NAA16, NAA20, NAA25, NAA30, NAA35, NAA40, NAA50, NAA60, NAA80, NAAA, NAALAD2, NAALADL1, NAB1, NAB2, NABP1, NABP2, NACA,
NACA4P, NACAD, NACC1, NADK, NADK2, NADSYN1, NAE1, NAF1, NAGA, NAGK, NAGLU, NAGPA, NAGPA-AS1, NAGS, NAIF1, NALCN-AS1, NALF2, NALT1, NAMPT, NAMPT-AS1, NANOGNB, NANOS1, NANOS3, NANP, NANS,
NAP1L1, NAP1L4, NAP1L5, NAPA, NAPB, NAPEPLD, NAPG, NAPRT, NARF, NARF-AS2, NARS1, NARS2, NASP, NAT14, NAT16, NAT8, NAT9, NATD1, NAV1, NAV2, NAV2-AS5, NAV3, NAXD, NAXD-AS1, NBAS,
NBDY, NBEA, NBEAL1, NBEAL2, NBN, NBPF11, NBPF12, NBPF15, NBPF19, NBPF25P, NBPF3, NBR1, NBR2, NCALD, NCAM1, NCAM1-AS2, NCAPD2, NCAPD3, NCAPG, NCAPG2, NCAPH2, NCBP1, NCBP2, NCBP2L, NCBP3,
NCCRP1, NCDN, NCEH1, NCF2, NCK1, NCK1-DT, NCK2, NCKAP1, NCKAP1L, NCKAP5, NCKAP5-AS2, NCKAP5L, NCKIPSD, NCLN, NCMAP, NCOA1, NCOA2, NCOA3, NCOA4, NCOA5, NCOA6, NCOA7, NCOR1, NCOR2, NCR2,
NCR3, NCR3LG1, NCS1, NCSTN, NDE1, NDEL1, NDFIP1, NDFIP2, NDFIP2-AS1, NDNF, NDOR1, NDRG1, NDRG2, NDRG3, NDRG4, NDST1, NDST2, NDST3, NDUFA10, NDUFA11, NDUFA12, NDUFA13, NDUFA2, NDUFA3, NDUFA3P6,
NDUFA5, NDUFA5P7, NDUFA6, NDUFA6-DT, NDUFA7, NDUFA8, NDUFA9, NDUFAB1, NDUFAF1, NDUFAF2, NDUFAF3, NDUFAF4, NDUFAF5, NDUFAF6, NDUFAF7, NDUFAF8, NDUFB1, NDUFB11, NDUFB2, NDUFB3, NDUFB4, NDUFB5, NDUFB6, NDUFB7, NDUFB8,
NDUFB9, NDUFC1, NDUFC2, NDUFC2-KCTD14, NDUFS1, NDUFS3, NDUFS5, NDUFS7, NDUFS8, NDUFV1, NDUFV1-DT, NDUFV2, NDUFV2-AS1, NDUFV3, NEAT1, NEB, NEBL, NECAB2, NECAB3, NECAP1, NECAP2, NECTIN1, NECTIN2, NECTIN3, NECTIN4,
NEDD1, NEDD4, NEDD4L, NEDD8, NEDD8-MDP1, NEDD9, NEFH, NEFM, NEGR1, NEGR1-IT1, NEIL1, NEIL2, NEIL3, NEK11, NEK2, NEK2-DT, NEK3, NEK4, NEK4P2, NEK5, NEK6, NEK7, NEK8, NEK9, NELFA,
NELFB, NELFCD, NELFE, NELL2, NEMF, NEMP1, NEMP2, NEMP2-DT, NENF, NEO1, NEPRO-AS1, NES, NET1, NETO1, NETO2, NEU1, NEU2, NEU3, NEU4, NEUID, NEURL1, NEURL1B, NEURL2, NEURL3, NEURL4,
NEUROD1, NEUROD4, NEUROG1, NEUROG2, NEUROG3, NEXMIF, NEXN, NF1, NF2, NFASC, NFAT5, NFATC1, NFATC2, NFATC2IP, NFATC3, NFATC4, NFE2, NFE2L1, NFE2L1-DT, NFE2L2, NFE2L3, NFIA, NFIA-AS2, NFIB, NFIC,
NFIL3, NFIX, NFKB1, NFKB2, NFKBIA, NFKBIB, NFKBID, NFKBIE, NFKBIL1, NFKBIZ, NFRKB, NFS1, NFU1, NFX1, NFXL1, NFYA, NFYB, NFYC, NGDN, NGEF, NGFR, NGLY1, NGRN, NHEJ1, NHERF1,
NHERF2, NHLH1, NHLH2, NHLRC1, NHLRC2, NHLRC3, NHLRC4, NHP2, NHS, NHS-AS1, NHSL1, NHSL2, NHSL3, NIBAN1, NIBAN2, NIBAN3, NICN1, NICOL1, NID1, NID2, NIF3L1, NIFK, NIFK-AS1, NIM1K, NIN,
NINJ1, NINJ2, NINJ2-AS1, NINL, NIP7, NIPA1, NIPA2, NIPAL1, NIPAL2, NIPAL3, NIPAL4, NIPBL, NIPSNAP1, NIPSNAP2, NIPSNAP3B, NISCH, NIT1, NIT2, NKAIN1, NKAIN2, NKAIN4, NKAPD1, NKAPP1, NKD1, NKD2,
NKILA, NKIRAS1, NKIRAS2, NKPD1, NKTR, NKX2-1, NKX2-3, NKX2-5, NKX3-2, NKX6-1, NKX6-2, NKX6-3, NLE1, NLGN1, NLGN2, NLK, NLN, NLRC5, NLRP1, NLRP10, NLRP12, NLRP14, NLRX1, NMB, NMBR,
NMD3, NME1, NME1-NME2, NME2, NME4, NME6, NME7, NME9, NMI, NMNAT1, NMNAT2, NMNAT3, NMRAL1, NMRAL2P, NMRK1, NMRK2, NMT1, NMT2, NMU, NNAT, NNT, NOA1, NOAZFP, NOB1, NOC2L,
NOC3L, NOC4L, NOCT, NOD1, NOD2, NODAL, NOL10, NOL11, NOL12, NOL3, NOL4, NOL4L, NOL4L-DT, NOL6, NOL7, NOL8, NOL9, NOLC1, NOM1, NOMO1, NOMO2, NOMO3, NONO, NOP10, NOP14,
NOP16, NOP2, NOP53, NOP58, NOP9, NOPCHAP1, NORAD, NOS1AP, NOS3, NOSIP, NOTCH1, NOTCH2NLA, NOTCH3, NOTCH4, NOTO, NOVA1, NOVA1-DT, NOVA2, NOX4, NOX5, NOXA1, NOXO1, NPAS1, NPAS2, NPAS3,
NPAS4, NPAT, NPC1, NPC1L1, NPC2, NPDC1, NPEPPS, NPEPPSP1, NPFF, NPHP1, NPHP3, NPHP3-ACAD11, NPHP3-AS1, NPHP4, NPHS1, NPIPB14P, NPIPB2, NPLOC4, NPM1, NPM3, NPNT, NPPA, NPPA-AS1, NPPB, NPR1,
NPR2, NPR3, NPRL2, NPRL3, NPTN, NPTX1, NPTX2, NPTXR, NPW, NPY2R, NPY4R, NPY5R, NPY6R, NQO1, NQO1-DT, NQO2, NQO2-AS1, NR0B2, NR1D1, NR1D2, NR1H2, NR1H3, NR1H4, NR1I3, NR2C1,
NR2C2, NR2C2AP, NR2E3, NR2F1, NR2F1-AS1, NR2F2, NR2F2-AS1, NR2F6, NR3C1, NR3C2, NR4A1, NR4A1AS, NR4A2, NR4A3, NR5A1, NR5A2, NR6A1, NRARP, NRAS, NRAV, NRBF2, NRBP1, NRBP2, NRCAM, NRDC,
NRDE2, NREP, NRF1, NRG1, NRG2, NRG4, NRGN, NRIP1, NRIP3, NRIP3-DT, NRL, NRM, NRN1, NRN1L, NRP1, NRP2, NRSN1, NRSN2, NRSN2-AS1, NRTN, NRXN1, NRXN1-DT, NRXN2, NRXN3, NSA2,
NSD1, NSD2, NSD3, NSDHL, NSFL1C, NSG1, NSG2, NSL1, NSMAF, NSMCE1, NSMCE1-DT, NSMCE2, NSMCE4A, NSMF, NSRP1, NSUN2, NSUN3, NSUN4, NSUN5, NSUN6, NSUN7, NT5C, NT5C1A, NT5C2, NT5C3A,
NT5C3B, NT5DC1, NT5DC2, NT5DC3, NT5DC4, NT5E, NT5M, NTAN1, NTAQ1, NTF3, NTF4, NTHL1, NTM, NTMT1, NTMT2, NTN1, NTN4, NTNG1, NTNG2, NTPCR, NTRAS, NTRK1, NTRK2, NTS, NTSR1,
NUAK2, NUB1, NUBP2, NUCB1, NUCB2, NUCKS1, NUCLEOLIN, NUDC, NUDCD1, NUDCD2, NUDCD3, NUDT1, NUDT10, NUDT11, NUDT12, NUDT13, NUDT14, NUDT16, NUDT16-DT, NUDT16L1, NUDT16L2P, NUDT17, NUDT18, NUDT19, NUDT2,
NUDT22, NUDT3, NUDT4, NUDT5, NUDT6, NUDT7, NUDT8, NUDT9, NUF2, NUFIP1, NUFIP2, NUGGC, NUMA1, NUMBL, NUP107, NUP133, NUP153, NUP155, NUP160, NUP188, NUP205, NUP210, NUP214, NUP37, NUP43,
NUP50, NUP50-DT, NUP54, NUP58, NUP62, NUP62CL, NUP85, NUP88, NUP93, NUP93-DT, NUP98, NUPR1, NUS1, NUSAP1, NUTF2, NUTF2P5, NUTM1, NUTM2A-AS1, NUTM2B-AS1, NVL, NXF1, NXN, NXNL2, NXPE1, NXPE3,
NXPH1, NXPH2, NXPH3, NXPH4, NXT1, NXT2, NYAP1, NYNRIN, OAF, OARD1, OAS3, OASL, OAT, OAZ1, OAZ2, OAZ3, OBI1, OBI1-AS1, OBSCN, OBSCN-AS1, OBSL1, OCA2, OCEL1, OCIAD1, OCIAD2,
OCLN, OCRL, OCSTAMP, ODAD1, ODAD2, ODAD3, ODAD4, ODAM, ODC1, ODF2, ODF2L, ODF4, ODR4, OFD1, OGA, OGDH, OGDHL, OGFOD2, OGFOD3, OGFR, OGFR-AS1, OGFRL1, OGG1, OGT, OIP5,
OIP5-AS1, OLA1, OLAH, OLFM1, OLFM2, OLFM3, OLFML2A, OLFML2B, OLFML3, OLIG1, OLIG2, OLMALINC, OMA1, OMP, ONECUT1, ONECUT2, OOEP, OPA1, OPA3, OPALIN, OPHN1, OPLAH, OPN1LW, OPN3, OPN5,
OPRD1, OPRK1, OPRL1, OPRM1, OPTN, OR10AE3P, OR13Z3P, OR1X1P, OR1X5P, OR2F1, OR2H1, OR2P1P, OR2U2P, OR2W6P, OR51F2, OR5BA1P, OR5V1, OR6N2, OR7E14P, OR7E91P, OR9A4, ORAI1, ORAI2, ORAI3, ORC1,
ORC2, ORC3, ORC4, ORC5, ORC6, ORM1, ORMDL1, ORMDL2, ORMDL3, OS9, OSBP, OSBP2, OSBPL10, OSBPL11, OSBPL1A, OSBPL3, OSBPL5, OSBPL6, OSBPL7, OSBPL8, OSBPL9, OSCAR, OSCP1, OSER1, OSER1-DT,
OSGEP, OSGIN1, OSGIN2, OSMR, OSR2, OST4, OSTC, OSTF1, OSTM1, OSTN, OTOF, OTOG, OTOP2, OTOR, OTUB1, OTUB2, OTUD1, OTUD3, OTUD4, OTUD5, OTUD6B, OTUD6B-AS1, OTUD7A, OTUD7B, OTULIN,
OTULIN-DT, OTULINL, OTX1, OVCA2, OVGP1, OVOL1, OVOL2, OVOS2P, OXGR1, OXLD1, OXNAD1, OXR1, OXSM, OXSR1, OXTR, P2RX1, P2RX2, P2RX4, P2RX5, P2RX6, P2RX7, P2RY11, P2RY2, P2RY4, P2RY6,
P3H1, P3H2, P3H2-AS1, P3H3, P3H4, P4HA1, P4HA2, P4HB, P4HTM, PA2G4, PAAF1, PABIR1, PABIR2, PABIR3, PABPC1, PABPC1L, PABPC4, PABPC4L, PABPN1, PABPN1L, PACC1, PACRG, PACRG-AS2, PACRG-AS3, PACRGL,
PACS1, PACS2, PACSIN1, PACSIN2, PACSIN3, PADI1, PADI2, PADI6, PAEP, PAFAH1B1, PAFAH1B2, PAFAH1B3, PAFAH2, PAH, PAICS, PAIP1, PAIP2, PAIP2B, PAK1, PAK1IP1, PAK2, PAK3, PAK4, PAK5, PALB2,
PALD1, PALLD, PALM, PALM2, PALM2AKAP2, PALM2AKAP2-AS1, PALM3, PALMD, PALS1, PALS2, PAM, PAM16, PAMR1, PAN2, PANK1, PANK1-AS1, PANK2, PANK3, PANK3P1, PANK4, PANO1, PANX1, PANX2, PAOX, PAPLN,
PAPOLA, PAPOLG, PAPSS1, PAPSS2, PAQR3, PAQR4, PAQR5, PAQR5-DT, PAQR6, PAQR7, PAQR8, PAQR9, PAQR9-AS1, PARAIL, PARD3, PARD3B, PARD6A, PARD6B, PARD6G, PARG, PARK7, PARL, PARM1, PARN, PARP1
